Organism: Sus scrofa
Source: Gene Ontology annotations
Aspect: biological process
Evidence codes: IEA electronic annotation

Genes annotated directly (1):
- ZDHHC7 (zinc finger DHHC-type palmitoyltransferase 7): involved in, IEA

Further genes annotated to more specific terms (223):
UCHL5 YBX1 LEP PSMF1 TENT2 LARP1 FOXK2 GIPC1 STYX ATRAID MEIOC TLK2 FEZ1 LOC100520618 MAD2L2 MTMR9 HFE A1CF PPTC7 PRRC2A NOCT CSDE1 AXIN2 SIRT6 RASIP1
RRAGA ADGRB1 FBLL1 PHF20L1 NELL1 UBQLN4 RIC1 USP30 PHAX LOC102165761 WNK1 ADARB2 TIMP4 IKBKE NBAS RILP PAK4 LEPR TARDBP LARP1B SVIP PSEN1 SF3B3 TPT1 RRAGB
N4BP1 TIRAP SNRNP70 PAIP1 TRIM27 KLHL22 UBXN1 OPHN1 PTPN3 LOC110261265 SNCA METTL1 FLCN TMEM39A RRAGD CBX4 PABPC1 DND1 FMN2 ALAD RRAGC PRKAA1 RBM47 PINK1 METTL4
TIMP3 TNF RNH1 DMWD PKP1 FURIN HDAC4 TRIM63 CLEC16A EIF4G1 TSPO UPF3A SMCR8 LAMP3 TIMP1 TRAF5 FEZ2 BAG6 FXR1 OGT CAMLG PARN NRBP2 IGF2BP1 NAF1
USP36 TENT4B VIP PFKFB1 KLHL40 METTL14 MTM1 QKI DHX34 LRPPRC ERFE PRMT6 BMF TIGAR TRIM25 DAP FOXK1 LZTS1 HNRNPD HMGCR USP38 USP5 NRDE2 KAT2A PLIN1
ZC3H14 CBFA2T3 TENT5B EIF4ENIF1 HIPK2 NCOR1 CIDEA HDAC6 MAPKAPK2 APOC3 AZIN2 CTSA USP9X PML MARCHF7 PPP2CA PPARA TRIM40 ANGEL2 DAPL1 TENT5A ZCCHC17 EP300 DAB2IP MTOR
FBP1 PRKCG CIDEC USP25 MYD88 BOLL LRRK2 TRAF2 AQP11 TAF9 A0A287AMB0 ATP2B4 TREM2 STK33 INS MAP1A E2F1 PDE3B SLIRP ACTN3 TENT5C P4HTM IGF2BP3 THRAP3 EIF4G2
NOS2 PHB1 RBM24 IL10 USP14 VPS13C TENT5D PHF23 KDM4A RPTOR RPL23 EIF3H LOC106510645 HTRA2 NOP53 ELAVL4 DHX9 GDNF ENDOU METTL3 DFFA SIRT2 DKC1 CDK2 USP8
TENT4A UFSP2 DFFB ACACB FAM76B MAD2L1 STK38L TRIM39 IGF2BP2 KDSR APOBEC1 ADRA2A DDRGK1 RGP1 KAT2B CCAR2 PKP3 IL10RA RPL11 FBXO32 NUPR1 USP7 WAC

GO term: negative regulation of catabolic process
Any process that stops, prevents, or reduces the frequency, rate or extent of the chemical reactions and pathways resulting in the breakdown of substances.
Identifier: GO:0009895
Synonyms: down regulation of catabolic process; down-regulation of catabolic process; downregulation of catabolic process; negative regulation of breakdown; negative regulation of catabolism; negative regulation of degradation
Parent terms: is a negative regulation of metabolic process; is a regulation of catabolic process
Regulates: negatively regulates catabolic process
Child terms with annotated genes: negative regulation of autophagy (57); negative regulation of nucleotide catabolic process (13); negative regulation of amine catabolic process (1); negative regulation of protein catabolic process (78); negative regulation of glycogen catabolic process (1); negative regulation of lipid catabolic process (12); negative regulation of RNA catabolic process (67); negative regulation of DNA catabolic process (2); negative regulation of receptor catabolic process (1)
